# LINC02862 (long independently transcribed non-coding RNA 2862)

Organism: Homo sapiens
Source: LncTarD

Positively regulated targets (1):
- DOCK4 (dedicator of cytokinesis 4): Breast cancer, ceRNA(miR-18b-5p), cell migration(-);cell invasion(-);epithelial to mesenchymal transition(-); PMID 31215650
